GO term: bis(5'-nucleosyl)-tetraphosphatase (asymmetrical) activity
Species: Caenorhabditis elegans
Database: Gene Ontology annotations
Description: Catalysis of the reaction: P(1),P(4)-bis(5'-nucleosyl)tetraphosphate + H2O = NTP + NMP. Acts on bis(5'-guanosyl)-, bis(5'-xanthosyl)-, bis(5'-adenosyl)- and bis(5'-uridyl)-tetraphosphate.
Identifier: GO:0004081
Parent terms: is a bis(5'-nucleosyl)-tetraphosphatase activity
Aspect: molecular function
Evidence codes: IBA biological aspect of ancestor; IDA direct assay

Genes annotated directly (1):
- ndx-4 (Bis(5'-nucleosyl)-tetraphosphatase): enables, IDA PMID:11738085; IDA PMID:12475970; IBA
